# cardiac cell development

Organism: Canis lupus familiaris
Source: Gene Ontology annotations
Aspect: biological process
Evidence codes: IEA electronic annotation

The process whose specific outcome is the progression of a cardiac cell over time, from its formation to the mature state. A cardiac cell is a cell that will form part of the cardiac organ of an individual.

Genes annotated directly (1):
- MTOR (mechanistic target of rapamycin kinase): involved in, IEA

Further genes annotated to more specific terms (30):
- ACTN2 (actinin alpha 2)
- ALPK2 (alpha kinase 2)
- ALPK3 (alpha kinase 3)
- ASB2 (ankyrin repeat and SOCS box containing 2)
- BMP10 (bone morphogenetic protein 10)
- BMPR1A (bone morphogenetic protein receptor type 1A)
- CSRP3 (cysteine and glycine rich protein 3)
- FHL2 (four and a half LIM domains 2)
- FHOD3 (formin homology 2 domain containing 3)
- HEY2 (hes related family bHLH transcription factor with YRPW motif 2)
- ISL1 (ISL LIM homeobox 1)
- JAG1 (jagged canonical Notch ligand 1)
- LRRC10 (leucine rich repeat containing 10)
- MAML1 (mastermind like transcriptional coactivator 1)
- MYH11 (myosin heavy chain 11)
- MYLK3 (myosin light chain kinase 3)
- NEB (nebulin)
- NEBL (nebulette)
- NKX2-6 (NK2 homeobox 6)
- NOTCH1 (notch receptor 1)
- NRAP (nebulin related anchoring protein)
- PDGFRA (platelet derived growth factor receptor alpha)
- PDGFRB (platelet derived growth factor receptor beta)
- PLEC (plectin)
- PRICKLE1 (prickle planar cell polarity protein 1)
- PROX1 (prospero homeobox 1)
- SHOX2 (SHOX homeobox 2)
- TBX5 (T-box transcription factor 5)
- TCAP (titin-cap)
- TTN (titin)

Identifier: GO:0055006
Synonyms: cardiocyte development
Parent terms: is a cell development; part of cardiocyte differentiation
Child terms with annotated genes: cardiac muscle cell development (28); cardiac vascular smooth muscle cell development (1); endocardial cushion cell development (1)
